cfa-miR-493
Canis lupus familiaris, miRDB v6.0

Method: targets predicted by MirTarget, scored from 50 to 100; a score above 80 is most likely real

Predicted targets, score 80 to 90 (28):
- HECTD4 (HECT domain E3 ubiquitin protein ligase 4)
- SPTLC1 (serine palmitoyltransferase long chain base subunit 1)
- ST6GAL1 (ST6 beta-galactoside alpha-2,6-sialyltransferase 1)
- CDC14A (cell division cycle 14A)
- HACL1 (2-hydroxyacyl-CoA lyase 1)
- ART5 (ADP-ribosyltransferase 5)
- TMCO6 (transmembrane and coiled-coil domains 6)
- PTHLH (parathyroid hormone like hormone)
- MC5R (melanocortin 5 receptor)
- PRKN (parkin RBR E3 ubiquitin protein ligase)
- BLM (BLM RecQ like helicase)
- ATP1B2 (ATPase Na+/K+ transporting subunit beta 2)
- SLC4A10 (solute carrier family 4 member 10)
- PAAF1 (proteasomal ATPase associated factor 1)
- TSR1 (TSR1 ribosome maturation factor)
- ETF1 (eukaryotic translation termination factor 1)
- SLC10A6 (solute carrier family 10 member 6)
- SYAP1 (synapse associated protein 1)
- USP18 (ubiquitin specific peptidase 18)
- VPS35 (VPS35 retromer complex component)
- RHOG2 (RHOG family member 2)
- SCUBE3 (signal peptide, CUB domain and EGF like domain containing 3)
- SF3B1 (splicing factor 3b subunit 1)
- ZMAT4 (zinc finger matrin-type 4)
- ACBD4 (acyl-CoA binding domain containing 4)
- PEX7 (peroxisomal biogenesis factor 7)
- CFL1 (cofilin 1)
- CCT2 (chaperonin containing TCP1 subunit 2)

Predicted targets, score 90 to 100 (10):
CLRN3, DYNLRB1, GIGYF2, MAP2K6, PIK3C2B, PIK3R1, PLEKHG2, RPE65, SLC13A1, TNS4

Transcript models since retired from RefSeq, score 80 or more (54):
XM_014108249, XM_845248, XM_005615681, XM_014118194, XM_005616593, XM_005635857, XM_005633583, XM_005639813, XM_014108708, XM_014116510, XM_014117666, XM_014106514, XM_005636681, XM_014109485, XM_014107312, XM_014114900, XM_014106513, XM_014112145, XM_014117667, XM_014108250, XM_005616594, XM_014113540, XM_005640185, XM_005634683, XM_005633561,
XM_014108248, XM_003640224, XM_014118193, XM_014106512, XM_005631866, XM_014119129, XM_014110064, XM_014106511, XM_014116511, XM_014106510, XM_005635509, XM_014119130, XM_005635858, XM_535868, XM_005639000, XM_014107679, XM_014108247, XM_014119131, XM_014115484, XM_861881, XM_014118576, XM_014112440, XM_014120935, XM_005640494, XM_005628770,
XM_014110668, XM_005626427, XM_014112441, XM_014110667
